Organism: Homo sapiens
Source: Rat Genome Database disease ontology annotations
Evidence codes: EXP inferred from experiment; IAGP association of genotype and phenotype; IEP expression pattern; ISO sequence orthology

Genes annotated directly (48):
- ACVRL1 (activin A receptor like type 1): IAGP from ClinVar PMID:25741868
- AP2M1 (adaptor related protein complex 2 subunit mu 1): IAGP from ClinVar PMID:25741868
- ASXL1 (ASXL transcriptional regulator 1): IAGP from ClinVar PMID:25741868
- ASXL2 (ASXL transcriptional regulator 2): IAGP from ClinVar PMID:27693232
- BTD (biotinidase): IAGP from ClinVar PMID:10206677
- CACNA1E (calcium voltage-gated channel subunit alpha1 E): IAGP from ClinVar PMID:30343943
- CHD2 (chromodomain helicase DNA binding protein 2): IAGP from ClinVar PMID:25741868
- CNTNAP1 (contactin associated protein 1): IAGP from ClinVar PMID:25741868
- CREBBP (CREB binding lysine acetyltransferase): IAGP from ClinVar PMID:25741868
- EFEMP1 (EGF-like fibulin extracellular matrix protein 1): IAGP from ClinVar PMID:25741868
- ELMO2 (engulfment and cell motility 2): IAGP from ClinVar PMID:25741868
- ELN (elastin): IAGP from ClinVar PMID:10190538
- FBN1 (fibrillin 1): IAGP from ClinVar PMID:16571647
- FGD1 (FYVE, RhoGEF and PH domain containing 1): IAGP from ClinVar PMID:14560308; IAGP from ClinVar PMID:19261807
- FOXG1 (forkhead box G1): IAGP from ClinVar PMID:25741868
- FOXO1 (forkhead box O1): ISO PMID:17254969
- FOXO3 (forkhead box O3): ISO PMID:17254969
- FOXO4 (forkhead box O4): ISO PMID:17254969
- FOXP1 (forkhead box P1): IAGP from ClinVar PMID:25741868; IAGP from ClinVar PMID:34109629
- GNAQ (G protein subunit alpha q): IAGP from ClinVar PMID:23656586
- GTF3C1 (general transcription factor IIIC subunit 1): IAGP from ClinVar PMID:32641753
- HESX1 (HESX homeobox 1): IAGP from ClinVar PMID:19093031
- IDH1 (isocitrate dehydrogenase (NADP(+)) 1): EXP from CTD PMID:22057234
- IDH2 (isocitrate dehydrogenase (NADP(+)) 2): EXP from CTD PMID:22057234
- IGHMBP2 (immunoglobulin mu DNA binding protein 2): IAGP from ClinVar PMID:26392352
- KAT6B (lysine acetyltransferase 6B): IAGP from ClinVar PMID:22265014
- KCNQ2 (potassium voltage-gated channel subfamily Q member 2): IAGP from ClinVar PMID:23934111
- KLHL7 (kelch like family member 7): IAGP from ClinVar PMID:25741868
- KRT9 (keratin 9): IAGP from ClinVar PMID:22262370
- MAP2K1 (mitogen-activated protein kinase kinase 1): IAGP from ClinVar PMID:12370306
- MED13L (mediator complex subunit 13L): IAGP from ClinVar PMID:25712080
- MEF2C (myocyte enhancer factor 2C): IAGP from ClinVar PMID:25741868
- MMP2 (matrix metallopeptidase 2): IEP PMID:19821096
- MORC2 (MORC family CW-type zinc finger 2): IAGP from ClinVar PMID:25741868
- NF1 (neurofibromin 1): IAGP from ClinVar PMID:10712197
- NIPBL (NIPBL cohesin loading factor): IAGP from ClinVar PMID:25125236
- PIK3CA (phosphatidylinositol-4,5-bisphosphate 3-kinase catalytic subunit alpha): IAGP from ClinVar PMID:15016963; IAGP from ClinVar PMID:15930273; IAGP from ClinVar PMID:22729224; 1 more
- PKD1 (polycystin 1, transient receptor potential channel interacting): IAGP from ClinVar PMID:22367170
- PTEN (phosphatase and tensin homolog): EXP from CTD PMID:9286463; IAGP from ClinVar PMID:21194675
- RYR1 (ryanodine receptor 1): IAGP from ClinVar PMID:23558838
- SBDS (SBDS ribosome maturation factor): IAGP from ClinVar PMID:12496757
- SCN2A (sodium voltage-gated channel alpha subunit 2): IAGP from ClinVar; IAGP from ClinVar PMID:18414213; IAGP from ClinVar PMID:25741868
- SLC2A1 (solute carrier family 2 member 1): IEP PMID:10665907
- SPEN (spen family transcriptional repressor): IAGP from ClinVar PMID:25741868
- SPTAN1 (spectrin alpha, non-erythrocytic 1): IAGP from ClinVar PMID:25741868
- TRPV4 (transient receptor potential cation channel subfamily V member 4): IAGP from ClinVar PMID:22675077
- TSC2 (TSC complex subunit 2): ISO PMID:10096549
- YAP1 (Yes1 associated transcriptional regulator): EXP from CTD PMID:31351048

Genes annotated directly: IAGP from ClinVar (6):
CHAMP1, HIVEP2, ASXL3, RNF213, TUBB, TCF12

Further genes annotated to more specific terms (110):
- ACE (angiotensin I converting enzyme)
- ACKR1 (atypical chemokine receptor 1 (Duffy blood group))
- ADGRV1 (adhesion G protein-coupled receptor V1)
- ALOXE3 (arachidonate epidermal lipoxygenase 3)
- ANGPT2 (angiopoietin 2)
- ANTXR1 (ANTXR cell adhesion molecule 1)
- ARRB1 (arrestin beta 1)
- ARRB2 (arrestin beta 2)
- BCOR (BCL6 corepressor)
- BMP2 (bone morphogenetic protein 2)
- BRAF (B-Raf proto-oncogene, serine/threonine kinase)
- BRD4 (bromodomain containing 4)
- CACNA1H (calcium voltage-gated channel subunit alpha1 H)
- CAND2 (cullin associated and neddylation dissociated 2 (putative))
- CCM2 (CCM2 scaffold protein)
- CCN1 (cellular communication network factor 1)
- CCND1 (cyclin D1)
- CCNH (cyclin H)
- CDH2 (cadherin 2)
- CELSR1 (cadherin EGF LAG seven-pass G-type receptor 1)
- CFTR (CF transmembrane conductance regulator)
- COL1A1 (collagen type I alpha 1 chain)
- COL4A1 (collagen type IV alpha 1 chain)
- CXCR4 (C-X-C motif chemokine receptor 4)
- DES (desmin)
- DLL4 (delta like canonical Notch ligand 4)
- EGFR (epidermal growth factor receptor)
- EIF2AK4 (eukaryotic translation initiation factor 2 alpha kinase 4)
- ENG (endoglin)
- EP300 (EP300 lysine acetyltransferase)
- EPAS1 (endothelial PAS domain protein 1)
- EPHB4 (EPH receptor B4)
- FAT4 (FAT atypical cadherin 4)
- FGB (fibrinogen beta chain)
- FGF2 (fibroblast growth factor 2)
- FGFR2 (fibroblast growth factor receptor 2)
- FLT1 (fms related receptor tyrosine kinase 1)
- FLT4 (fms related receptor tyrosine kinase 4)
- FN1 (fibronectin 1)
- GGCX (gamma-glutamyl carboxylase)
- GJA4 (gap junction protein alpha 4)
- GLA (galactosidase alpha)
- GLI2 (GLI family zinc finger 2)
- GLMN (glomulin)
- GNA14 (G protein subunit alpha 14)
- H3-3A (H3.3 histone A)
- HEY1 (hes related family bHLH transcription factor with YRPW motif 1)
- HIF1A (hypoxia inducible factor 1 subunit alpha)
- IFNA2 (interferon alpha 2)
- IL17RD (interleukin 17 receptor D)
- IL6 (interleukin 6)
- ILDR1 (immunoglobulin like domain containing receptor 1)
- KAT6A (lysine acetyltransferase 6A)
- KDR (kinase insert domain receptor)
- KIF1A (kinesin family member 1A)
- KLLN (killin, p53 regulated DNA replication inhibitor)
- KMT5A (lysine methyltransferase 5A)
- KRAS (KRas proto-oncogene, GTPase)
- KRIT1 (KRIT1 ankyrin repeat containing)
- LEMD3 (LEM domain containing 3)
- MACF1 (microtubule actin crosslinking factor 1)
- MAP2 (microtubule associated protein 2)
- MAP3K3 (mitogen-activated protein kinase kinase kinase 3)
- MAP4K4 (mitogen-activated protein kinase kinase kinase kinase 4)
- MECP2 (methyl-CpG binding protein 2)
- MIR10A (microRNA 10a)
- MIR193A (microRNA 193a)
- MIR210 (microRNA 210)
- MIR214 (microRNA 214)
- MIR34A (microRNA 34a)
- MIR486-1 (microRNA 486-1)
- MMP3 (matrix metallopeptidase 3)
- MMP9 (matrix metallopeptidase 9)
- MYH9 (myosin heavy chain 9)
- NAGA (alpha-N-acetylgalactosaminidase)
- NDRG1 (N-myc downstream regulated 1)
- NFIX (nuclear factor I X)
- NLRP3 (NLR family pyrin domain containing 3)
- NOS3 (nitric oxide synthase 3)
- NOTCH1 (notch receptor 1)
- NOTCH3 (notch receptor 3)
- NOTCH4 (notch receptor 4)
- NPC1 (NPC intracellular cholesterol transporter 1)
- OGT (O-linked N-acetylglucosamine (GlcNAc) transferase)
- PAH (phenylalanine hydroxylase)
- PDCD10 (programmed cell death 10)
- PHIP (PHIP subunit of CUL4-Ring ligase complex)
- PITPNM3 (PITPNM family member 3)
- PON1 (paraoxonase 1)
- PREX2 (phosphatidylinositol-3,4,5-trisphosphate dependent Rac exchange factor 2)
- PTGIS (prostaglandin I2 synthase)
- PTPN11 (protein tyrosine phosphatase non-receptor type 11)
- RAB5C (RAB5C, member RAS oncogene family)
- RASA1 (RAS p21 protein activator 1)
- RBP4 (retinol binding protein 4)
- RFT1 (RFT1 glycolipid translocator homolog)
- SARS1 (seryl-tRNA synthetase 1)
- SEPTIN9 (septin 9)
- SHOC2 (SHOC2 leucine rich repeat scaffold protein)
- SLC17A5 (solute carrier family 17 member 5)
- SLC18A1 (solute carrier family 18 member A1)
- SOS1 (SOS Ras/Rac guanine nucleotide exchange factor 1)
- STAMBP (STAM binding protein)
- TEK (TEK receptor tyrosine kinase)
- TIMP4 (TIMP metallopeptidase inhibitor 4)
- TMTC4 (transmembrane O-mannosyltransferase targeting cadherins 4)
- TRIT1 (tRNA isopentenyltransferase 1)
- VEGFA (vascular endothelial growth factor A)
- VHL (von Hippel-Lindau tumor suppressor)
- ZFYVE16 (zinc finger FYVE-type containing 16)

Disease: hemangioma
A cardiovascular organ benign neoplasm that has material basis in endothelial cells that line blood vessels and is characterized by increased number of normal or abnormal vessels filled with blood.
Identifier: DOID:255
Synonyms: angioma; chorangioma; chorangiomas; hemangiomas
Parent terms: is a cell type benign neoplasm; is a cardiovascular organ benign neoplasm; is a Vascular Tissue Neoplasms
Child terms with annotated genes: Cowden syndrome 1 (5); Sturge-Weber syndrome (6); arteriovenous malformation (58); hemangioma of intra-abdominal structure (1); capillary hemangioma (39); skin hemangioma (4); cavernous hemangioma (24); central nervous system hemangioma (15); hemangioblastoma (16); Hemangioendothelioma (2); Central Nervous System Venous Angioma (3); Kasabach-Merritt Syndrome (1)
